# response to superoxide

Organism: Escherichia coli K-12
Source: Gene Ontology annotations
Aspect: biological process
Evidence codes: IDA direct assay; IEP expression pattern; IMP mutant phenotype

Any process that results in a change in state or activity of a cell or an organism (in terms of movement, secretion, enzyme production, gene expression, etc.) as a result of a superoxide stimulus. Superoxide is the anion, oxygen-, formed by addition of one electron to dioxygen (O2) or any compound containing the superoxide anion.

Genes annotated directly (3):
- sodB (superoxide dismutase (Fe)): acts upstream of or within, IDA PMID:1447175; IMP PMID:3022287
- fpr (flavodoxin/ferredoxin-NADP(+) reductase): acts upstream of or within, IEP PMID:7635836; IMP PMID:7635836
- uspD (universal stress protein D): acts upstream of or within, IMP PMID:16159758

Further genes annotated to more specific terms (4):
- sodA (superoxide dismutase (Mn))
- sodC (superoxide dismutase (Cu-Zn))
- trxB (thioredoxin reductase)
- cybB (superoxide oxidase)

Identifier: GO:0000303
Parent terms: is a response to oxygen radical
Child terms with annotated genes: cellular response to superoxide (5)
